THSD7A (Homo sapiens): relations recorded in curated interaction databases

THSD7A interacts with AQP6 (IntAct/BioGRID) [PMID 32296183]; ARL13B (IntAct/BioGRID) [PMID 32296183]; ASAP2 (IntAct/BioGRID) [PMID 12421765]; CD33 (IntAct/BioGRID) [PMID 32296183]; COMT (IntAct/BioGRID) [PMID 32296183]; ELOVL5 (IntAct/BioGRID) [PMID 32296183]; FHL3 (BioGRID) [PMID 33961781]; GOLM1 (IntAct/BioGRID) [PMID 32296183]; HSD17B13 (IntAct/BioGRID) [PMID 32296183]; KIF14 (BioGRID) [PMID 31586073]; LHFPL1 (IntAct/BioGRID) [PMID 32296183]; LYVE1 (IntAct/BioGRID) [PMID 32296183]; MAPT (IntAct) [PMID 35063084]; RAD21 (BioGRID) [PMID 22145905]; RBMX (IntAct/BioGRID) [PMID 30021884]; RIGI (BioGRID) [PMID 32513696]; SCN3B (IntAct/BioGRID) [PMID 32296183]; SKIL (IntAct/BioGRID) [PMID 15231748]; SLC16A1 (IntAct/BioGRID) [PMID 30021884]; TMUB2 (IntAct/BioGRID) [PMID 32296183]; VMA21 (IntAct/BioGRID) [PMID 32296183].